XRCC6BP1
Homo sapiens, miEAA, NPInter mature

microRNAs (8):
- hsa-miR-138-2-3p
- hsa-miR-340-5p
- hsa-miR-369-3p
- hsa-miR-374c-5p
- hsa-miR-410-3p
- hsa-miR-433-3p
- hsa-miR-655-3p
- hsa-miR-6884-5p
